positive regulation of establishment of endothelial barrier
Xenopus tropicalis, Gene Ontology annotations

Any process that activates or increases the frequency, rate or extent of establishment of endothelial barrier.

Identifier: GO:1903142
Synonyms: up regulation of establishment of endothelial barrier; up-regulation of establishment of endothelial barrier; upregulation of establishment of endothelial barrier
Parent terms: is a positive regulation of endothelial cell development; is a regulation of establishment of endothelial barrier
Regulates: positively regulates establishment of endothelial barrier
Aspect: biological process
Evidence codes: IBA biological aspect of ancestor

Genes annotated directly (1):
- add1 (adducin 1): involved in, IBA
